GO term: DNA catabolic process
Species: Nakaseomyces glabratus CBS 138
Database: Gene Ontology annotations
Description: The cellular DNA metabolic process resulting in the breakdown of DNA, deoxyribonucleic acid, one of the two main types of nucleic acid, consisting of a long unbranched macromolecule formed from one or two strands of linked deoxyribonucleotides, the 3'-phosphate group of each constituent deoxyribonucleotide being joined in 3',5'-phosphodiester linkage to the 5'-hydroxyl group of the deoxyribose moiety of the next one.
Identifier: GO:0006308
Synonyms: DNA breakdown; DNA catabolism; DNA degradation
Parent terms: is a DNA metabolic process; is a nucleic acid catabolic process
Aspect: biological process
Evidence codes: IEA electronic annotation

Genes annotated directly (2):
- CAGL0A03256g: acts upstream of or within, IEA
- CAGL0H03355g: acts upstream of or within, IEA
